Organism: Aspergillus nidulans FGSC A4
Source: Gene Ontology annotations
Aspect: biological process
Evidence codes: IBA biological aspect of ancestor; IEA electronic annotation

Genes annotated directly (2):
- ANIA_03451 (condensin subunit YCS4): involved in, IEA
- ANIA_05516 (putative meiosis specific protein Hop1): involved in, IBA

GO term: synaptonemal complex assembly
The cell cycle process in which the synaptonemal complex is formed. This is a structure that holds paired chromosomes together during prophase I of meiosis and that promotes genetic recombination.
Identifier: GO:0007130
Synonyms: synaptonemal complex formation
Parent terms: is a cellular component assembly; is a chromosome organization involved in meiotic cell cycle; is a synaptonemal complex organization; part of homologous chromosome pairing at meiosis
